Chrysene-1,4-dione
Homo sapiens, Probes & Drugs

Targets (16):
- CYP2C19 (cytochrome P450 family 2 subfamily C member 19): biochemical pActivity 5.8
- CYP2D6 (cytochrome P450 family 2 subfamily D member 6 (gene/pseudogene)): biochemical pActivity 5.3
- TP53 (tumor protein p53): biochemical pActivity 5.0
- ALOX12 (arachidonate 12-lipoxygenase, 12S type): biochemical pActivity 4.8
- CYP1A2 (cytochrome P450 family 1 subfamily A member 2): biochemical pActivity 6.1
- RORC (RAR related orphan receptor C): biochemical pActivity 4.85
- ALDH1A1 (aldehyde dehydrogenase 1 family member A1): biochemical pActivity 6.5
- HIF1A (hypoxia inducible factor 1 subunit alpha): biochemical pActivity 5.1
- MEN1 (menin 1): biochemical pActivity 5.05
- MAPK1 (mitogen-activated protein kinase 1): biochemical pActivity 4.9
- CYP2C9 (cytochrome P450 family 2 subfamily C member 9): biochemical pActivity 5.9
- HPGD (15-hydroxyprostaglandin dehydrogenase): biochemical pActivity 4.95
- FFP: biochemical pActivity 5.45
- KMT2A (lysine methyltransferase 2A): biochemical pActivity 5.05
- FBXO3 (F-box protein 3): biochemical pActivity 4.85
- LMNA (lamin A/C): biochemical pActivity 5.3
